SPDYE1 (Homo sapiens): relations recorded in MSigDB transcription factor motif sets

SPDYE1 has its expression controlled by ATF3; TCF3.